Organism: Mus musculus
Source: miEAA, miRTarBase mature

microRNAs (6):
- mmu-miR-26a-5p
- mmu-miR-15a-5p
- mmu-miR-762
- mmu-miR-9-5p
- mmu-miR-362-5p
- mmu-miR-301b-3p

microRNA set: D430041D05Rik
